Gene set: LTE1
Species: Saccharomyces cerevisiae
Database: YeastEnrichr library PPI Hubs BioGRID 2018
Set type: interaction partners of the named gene

Genes (71):
- ADE4 (amidophosphoribosyltransferase)
- AIM17 (Aim17p)
- ARO2 (bifunctional chorismate synthase/riboflavin reductase)
- ASC1 (40S ribosomal protein RACK1 ASC1)
- ASN1 (asparagine synthase (glutamine-hydrolyzing) 1)
- BCY1 (cAMP-dependent protein kinase regulatory subunit BCY1)
- BMH1 (14-3-3 family protein BMH1)
- BRN1 (condensin subunit BRN1)
- CAF20 (Caf20p)
- CAR2 (ornithine-oxo-acid transaminase)
- CCR4 (CCR4-NOT core exoribonuclease subunit CCR4)
- CDC14 (phosphoprotein phosphatase CDC14)
- CDC28 (cyclin-dependent serine/threonine-protein kinase CDC28)
- CDC33 (translation initiation factor eIF4E)
- CLB2 (B-type cyclin CLB2)
- DHH1 (DExD/H-box ATP-dependent RNA helicase DHH1)
- EFT1 (elongation factor 2)
- EFT2 (elongation factor 2)
- EMI2 (putative glucokinase)
- ENO1 (phosphopyruvate hydratase ENO1)
- ENO2 (phosphopyruvate hydratase ENO2)
- FLO8 (pseudo)
- GAD1 (glutamate decarboxylase GAD1)
- GLK1 (glucokinase)
- GLT1 (glutamate synthase (NADH))
- GLY1 (threonine aldolase GLY1)
- GPM1 (phosphoglycerate mutase GPM1)
- GUA1 (GMP synthase (glutamine-hydrolyzing))
- HEF3 (translation elongation factor EF-3)
- HEM1 (5-aminolevulinate synthase)
- HSP60 (chaperone ATPase HSP60)
- ILV6 (acetolactate synthase regulatory subunit)
- ISW1 (chromatin-remodeling ATPase ISW1)
- KEL1 (Kel1p)
- KEL2 (Kel2p)
- KIN4 (putative serine/threonine protein kinase KIN4)
- LPD1 (dihydrolipoyl dehydrogenase)
- MKT1 (Mkt1p)
- MSL1 (U2 snRNP complex subunit MSL1)
- NFS1 (cysteine desulfurase)
- PAL1 (Pal1p)
- PBI2 (Pbi2p)
- PDC1 (indolepyruvate decarboxylase 1)
- PGK1 (phosphoglycerate kinase)
- PNC1 (nicotinamidase)
- PRO1 (glutamate 5-kinase)
- RAS1 (Ras family GTPase RAS1)
- RAS2 (Ras family GTPase RAS2)
- RAX2 (Rax2p)
- RFA2 (Rfa2p)
- RIB4 (lumazine synthase RIB4)
- RPL23A (60S ribosomal protein uL14 RPL23A)
- RPL23B (60S ribosomal protein uL14 RPL23B)
- RPS23A (40S ribosomal protein uS12 RPS23A)
- RPS23B (40S ribosomal protein uS12 RPS23B)
- RPS29A (40S ribosomal protein uS14 RPS29A)
- RPS29B (40S ribosomal protein uS14 RPS29B)
- RPS5 (40S ribosomal protein uS7 RPS5)
- RSR1 (Ras family GTPase RSR1)
- SEC23 (GTPase-activating protein SEC23)
- SEC24 (COPII subunit SEC24)
- SHM2 (glycine hydroxymethyltransferase SHM2)
- SOD1 (superoxide dismutase SOD1)
- TAZ1 (lysophosphatidylcholine acyltransferase)
- TEM1 (Ras family GTPase TEM1)
- TPD3 (protein phosphatase 2A structural subunit TPD3)
- TPI1 (triose-phosphate isomerase TPI1)
- TPS3 (trehalose 6-phosphate synthase/phosphatase complex subunit)
- VAM6 (Vam6p)
- VPS1 (dynamin-like GTPase VPS1)
- YHB1 (flavohemoglobin)
